# Retroperitoneal liposarcoma

Organism: Homo sapiens
Source: DisGeNET, all sources
Class: Neoplastic Process

Score below 0.1, mostly text-mined (10):
- FOLH1 (folate hydrolase 1)
- FPGS (folylpolyglutamate synthase)
- MDM2 (MDM2 proto-oncogene)
- NFATC3 (nuclear factor of activated T cells 3)
- SST (somatostatin)
- TP53 (tumor protein p53)
- TCL1A (TCL1 family AKT coactivator A)
- IGFN1 (immunoglobulin like and fibronectin type III domain containing 1)
- PRAMEF13 (PRAME family member 13)
- LINC00423 (long independently transcribed non-coding RNA 423)

UMLS: C2063389
